GO term: transmembrane transport
Species: Nakaseomyces glabratus CBS 138
Database: Gene Ontology annotations
Description: The process in which a solute is transported across a lipid bilayer, from one side of a membrane to the other.
Identifier: GO:0055085
Synonyms: membrane transport
Parent terms: is a transport; is a cellular process
Child terms with annotated genes: amino acid transmembrane transport (5); nucleotide-sugar transmembrane transport (1); polyol transmembrane transport (3); carbohydrate transmembrane transport (2); monoatomic ion transmembrane transport (45); vacuolar transmembrane transport (5); phosphate ion transmembrane transport (1); vitamin transmembrane transport (1); oligopeptide transmembrane transport (2); azole transmembrane transport (3); xenobiotic export from cell (12); cytosol to endoplasmic reticulum transport (1); protein transmembrane transport (14); urea transmembrane transport (1); phytochelatin transmembrane transport (1); purine-containing compound transmembrane transport (2); import across plasma membrane (10); export across plasma membrane (15); nucleoside transmembrane transport (1); nucleotide transmembrane transport (2); carboxylic acid transmembrane transport (8); mitochondrial transmembrane transport (2)
Aspect: biological process
Evidence codes: IEA electronic annotation

Genes annotated directly: acts upstream of or within, IEA (137):
AQY1, ATM1, AUS1, CAGL0A00737g, CAGL0A01133g, CAGL0A01221g, CAGL0B02079g, CAGL0B02343g, CAGL0B03773g, CAGL0B04433g, CAGL0C00231g, CAGL0C00539g, CAGL0C01287g, CAGL0C01771g, CAGL0C04961g, CAGL0D01056g, CAGL0D02178g, CAGL0D02640g, CAGL0D02662g, CAGL0E01089g, CAGL0E01353g, CAGL0E01507g, CAGL0E01617g, CAGL0E02035g, CAGL0E03355g,
CAGL0E03982g, CAGL0E04004g, CAGL0E04290g, CAGL0E05632g, CAGL0E06006g, CAGL0F00209g, CAGL0F00231g, CAGL0F07711g, CAGL0G02453g, CAGL0G03135g, CAGL0G04081g, CAGL0G04433g, CAGL0G06468g, CAGL0G07337g, CAGL0G07601g, CAGL0G08910g, CAGL0H00440g, CAGL0H00847g, CAGL0H03399g, CAGL0H05687g, CAGL0H10538g, CAGL0I00286g, CAGL0I01628g, CAGL0I03872g, CAGL0I05280g,
CAGL0I05720g, CAGL0I07447g, CAGL0I09086g, CAGL0I09108g, CAGL0I09702g, CAGL0I09724g, CAGL0J00363g, CAGL0J00495g, CAGL0J01375g, CAGL0J01661g, CAGL0J02002g, CAGL0J04114g, CAGL0J05522g, CAGL0J08184g, CAGL0J09658g, CAGL0J09900g, CAGL0K02365g, CAGL0K02651g, CAGL0K02915g, CAGL0K04367g, CAGL0K04565g, CAGL0K05577g, CAGL0K07073g, CAGL0K07392g, CAGL0K10362g,
CAGL0K11616g, CAGL0K12716g, CAGL0L02519g, CAGL0L03696g, CAGL0L04378g, CAGL0L05742g, CAGL0L08052g, CAGL0L09207g, CAGL0L10868g, CAGL0L12342g, CAGL0M01078g, CAGL0M01672g, CAGL0M03003g, CAGL0M04147g, CAGL0M04301g, CAGL0M07249g, CAGL0M08250g, CAGL0M08272g, CAGL0M08426g, CAGL0M09020g, CAGL0M09647g, CAGL0M13233g, CCH1, CYN1, DIP5,
DUR31, FCY2, FCY21, FET4, GAP1, GIT1, HXT1, HXT14, HXT3, HXT4, HXT4/6/7, HXT5, HXT6/7, MDL1, MMT2, MUP1, PDR12, PHO84, PHO87, PHO91, PXA1, PXA2, SIT1, SNF3, SNQ2,
STE6, THI7, TNA1, TNR1, TNR2, TPN1, TPO1_1, TPO1_2, TPO3, VHT1, YBT1, YOR1

Further genes annotated to more specific terms (72):
FTH1, AUT4, FRE6, PEX5B, CAGL0G03619g, CAGL0J08712g, PEX7, PEX4, PEX15, CAGL0L03476g, CAGL0F04213g, CAGL0H05533g, CDR1, CAGL0H03938g, CAGL0E06468g, CAGL0I01562g, PEX22, MID1, VMA13, PMA1, CAGL0J00627g, CAGL0A00517g, CAGL0F08305g, FPS1, FLR1,
CAGL0I09746g, PIL1, CAGL0I02508g, PDH1, CAGL0E01969g, PEX25, PEX10, PEX6, CAGL0E06204g, CAGL0D04048g, QDR2, TPO4, PEX14, CAGL0L03498g, ATP9, CAGL0J01870g, IPI1, PEX5, ATP2, PEX12, CAGL0L05126g, CAN1, ENA1, PEX1, VMA2,
CAGL0D04708g, TRK1, CAGL0C02959g, PEX2, CNH1, CAGL0D04422g, FLR2, ATP1, CAGL0F08987g, CAGL0I04312g, FTR1, VPS34, CAGL0E05346g, VMA1, STV1, PDR13, CAGL0M00660g, DTR1, AQR1, YCF1, FPS2, CAGL0E05940g
